Organism: Mus musculus
Source: Enrichr
Each entry lists genes associated with a phenotype.

## MP:0006372 impaired placental function
Genes: Med1, Rtl1, Ncoa6, Hand1, Mapk14

## MP:0006375 increased circulating angiotensinogen level
Genes: Tgfb1, Ace2, Nr3c1, Agt

## MP:0006376 decreased circulating angiotensinogen level
Genes: Tgfb1, Ace, Agtr1a

## MP:0006394 abnormal vertebral epiphyseal plate morphology
Genes: Nppc, Vangl2, Sfrp2, Lasp1, Npr3, Fgfr3

## MP:0006399 abnormal long bone epiphyseal ossification zone morphology
Genes: Col2a1, Dusp6, Ptpn2, Thra, Dym, Runx2

## MP:0006400 decreased molar number
Genes: Eda, Edaradd, Pax9, Bmp7, Fgfr2, Edar, Nkx2-3

## MP:0006401 absent male preputial gland
Genes: Eda, Kiss1r, Hoxd13

## MP:0006415 absent testes
Genes: Emx2, Wt1, Penk, Lhx1, Osr1, Kiss1r, Lhx9

## MP:0006418 abnormal testis cord formation
Genes: Map3k4, Dhh, Hhat, Sgpl1, Plekha1, Nr0b1

## MP:0006419 disorganized testis cords
Genes: Foxc1, Smad1, Tcf21, Nr0b1

## MP:0006423 dilated rete testis
Genes: Slc9a3, Ca2, E2f5, Aqp1, Lgr4

## MP:0006429 abnormal hyaline cartilage morphology
Genes: Cav1, Flnb, Pth1r, Nid2, Fgfr3, Hoxc10

## MP:0006432 abnormal costal cartilage morphology
Genes: Hdac4, Stac3, Fstl1, Fbn1, Fgfr3, Bmal1

## MP:0008001 hypochlorhydria
Genes: Slc9a4, Kcne2, Kcnq1

## MP:0008003 achlorhydria
Genes: Kcne2, Slc4a2, Ezr

## MP:0008009 delayed cellular replicative senescence
Genes: Cdkn2a, Cdkn1a, Mapkapk5, Nono, Smurf2, Mtf2, Ing1, Sirt2

## MP:0008031 decreased Cajal-Retzius cell number
Genes: Trp73, Kit, Dmrta2, Neurog2

## MP:0008035 behavioral arrest
Genes: Lrfn4, Chrna4, Hcrt, Slc9a1

## MP:0008036 abnormal NK T cell morphology
Genes: Tcra, Cd247, Cd1d1

## MP:0008046 absent NK cells
Genes: Il6, Id2, Ikzf1, Jak3

## MP:0008054 abnormal uterine NK cell morphology
Genes: Ifngr1, Il11ra1, Ifng, Fbn1

## MP:0008060 abnormal podocyte slit diaphragm morphology
Genes: Magi2, Ddr1, THUMPD3-AS1

## MP:0008061 absent podocyte slit diaphragm
Genes: Foxc2, Nphs1, Nphs2, Podxl, Hprt1

## MP:0008065 short endolymphatic duct
Genes: Eya1, Dlx5, Six1, Fgf3, Pax2

## MP:0008073 abnormal CD4-positive, alpha beta T cell number
Genes: Bcl2l11, Cxcr4, Nlrp3, Ackr4

## MP:0008091 decreased T-helper 2 cell number
Genes: Il4ra, Il13, Ebi3, Nfatc2ip, Chi3l1

## MP:0008099 abnormal plasma cell differentiation
Genes: Ighm, Prkcd, Siglecg, Cd36, Nfkb2

## MP:0008105 increased amacrine cell number
Genes: Barhl2, Atoh7, Dscaml1, Pou4f2

## MP:0008106 decreased amacrine cell number
Genes: Barhl2, Agtpbp1, Bhlhe22, Lamb2, Prdm13, Foxn4

## MP:0008107 absent horizontal cells
Genes: Rorb, Foxn4, Ptf1a

## MP:0008109 abnormal small intestinal microvillus morphology
Genes: Crb3, Igf2bp1, Myo5b, Ezr, Sav1, Ap1m2

## MP:0008112 abnormal monocyte differentiation
Genes: Inpp5d, THUMPD3-AS1, Hhex, Tet2, Abcg1, Sh2b3, Senp1

## MP:0008113 abnormal macrophage differentiation
Genes: Csf1r, Spi1, Ikzf1

## MP:0008118 absent Langerhans cell
Genes: Csf1r, Il34, Itgb6, Csf1, Runx3

## MP:0008119 decreased Langerhans cell number
Genes: Il34, Itgb6, Clec10a, Tnfsf11

## MP:0008122 decreased myeloid dendritic cell number
Genes: Batf3, Flt3l, Gpr183, Sppl2a, Il2rg, Jak3, Nfkb1, Stk4

## MP:0008124 decreased plasmacytoid dendritic cell number
Genes: Flt3, Irf4, Stat2, Flt3l, Gpr183, Sppl2a, Ikzf1

## MP:0008129 absent brain internal capsule
Genes: Fzd3, Ttl, Islr2, Fbxo45

## MP:0008136 enlarged Peyer's patches
Genes: Pycard, Cyld, Fas, Nlrp6, Il2rg

## MP:0008138 absent podocyte foot process
Genes: Bbs10, Wt1, Foxc2, Lmx1b, Podxl


Collection: MGI Mammalian Phenotype 2017
